# neuronal ceroid lipofuscinosis 8 northern epilepsy variant

Organism: Danio rerio
Source: Alliance of Genome Resources disease annotations
Evidence codes: IEA electronic annotation

A neuronal ceroid lipofuscinosis that is characterized by onset at 5 to 10 years of age of epilepsy followed by progressive mental retardation and a mixed combination of 'granular,' 'curvilinear,' and 'fingerprint' profile lipopigment patterns and has material basis in a Finnish founder mutation in the CLN8 gene on chromosome 8p23.

Associated genes (1):
- cln8 (CLN8 transmembrane ER and ERGIC protein): implicated via orthology, IEA based on CLN8 (Hsa)

Identifier: DOID:0110724
Synonyms: EPMR; Northern epilepsy; Northern epilepsy syndrome; Northern epilepsy variant; northern epilepsy variant, neuronal ceroid lipofuscinosis, Northern epilepsy variant; progressive epilepsy-intellectual disability syndrome, Finnish type
Parent terms: is a autosomal recessive disease; is a neuronal ceroid lipofuscinosis
